# erythrocyte homeostasis

Organism: Canis lupus familiaris
Source: Gene Ontology annotations
Aspect: biological process
Evidence codes: IEA electronic annotation

Any process of regulating the production and elimination of erythrocytes within an organism.

Genes annotated directly (1):
- HMOX1 (heme oxygenase 1): involved in, IEA

Further genes annotated to more specific terms (44):
A0A8I3P9J1, ABCB10, AHSP, ALAS1, ALAS2, CASP3, CDIN1, CDK5RAP3, CEBPG, DMTN, EPAS1, EPO, FLVCR1, G6PD, GATA1, HBA, HBB, HBM, HCLS1, HSPA9, JAK2, KCNQ1, KIT, KLF1, KMT2E,
LOC100855634, LOC485255, LOC609402, MED1, MFHAS1, MIMS2, MPIG6B, NEMP1, RACGAP1, RCOR1, SH2B3, SLC1A5, SLC25A38, SLC25A40, SMIM1, TSPO2, UBA5, ZBTB7A, ZFPM1

Identifier: GO:0034101
Synonyms: RBC homeostasis; red blood cell homeostasis
Parent terms: is a myeloid cell homeostasis
Child terms with annotated genes: erythrocyte differentiation (44)
